# GOBP_POSITIVE_REGULATION_OF_CYCLASE_ACTIVITY

Organism: Mus musculus
Source: MSigDB 2026.2.Mm, GO biological process

positive regulation of cyclase activity

Members (27):
Calca, Nf1, Akap5, Adrb1, Mapk8, Adcy7, Adcyap1, Cacna1d, Adcy2, Drd1, Cacna1c, Vipr2, Adora2b, Hpca, Timp2, Orai1, Acr, Lhcgr, Mapk3, Adcy3, Stim1, Adcy4, Adcy1, Ghrhr, Gnal,
Mapk14, Guca1a

Exact source: GO:0031281
